# GO0048711 positive regulation of astrocyte differentiation

Organism: Mus musculus
Source: miEAA, miRWalk GO mature

microRNAs (15):
mmu-miR-23b-3p mmu-miR-122-5p mmu-miR-146a-5p mmu-miR-301b-3p mmu-miR-24-3p mmu-miR-149-5p mmu-miR-9-5p mmu-miR-541-5p mmu-miR-340-5p mmu-miR-362-5p mmu-miR-181a-5p mmu-miR-425-5p mmu-miR-34a-5p mmu-miR-7b-5p mmu-miR-206-3p
